Relations of Homo sapiens LIAT1 in curated interaction databases, through Pathway Commons

LIAT1 interacts with ACTA1 (IntAct) [PMID 32814053]; AGBL3 (BioGRID) [PMID 33961781]; ATP1A3 (IntAct) [PMID 32814053]; CYP3A4 (IntAct) [PMID 32814053]; ESR1 (IntAct) [PMID 32814053]; HSPD1 (IntAct) [PMID 32814053]; JMJD6 (IntAct/BioGRID) [PMID 23455924]; PECAM1 (IntAct) [PMID 32814053]; PLD1 (IntAct) [PMID 32814053]; PRKCB (IntAct) [PMID 32814053]; RAB5A (IntAct) [PMID 32814053]; VIM (IntAct) [PMID 32814053]; VWF (IntAct) [PMID 32814053].